mmu-miR-293-3p
Mus musculus, RegNetwork

Targets (105):
- Abhd17c (abhydrolase domain containing 17C)
- Acd (adrenocortical dysplasia)
- Ammecr1l (AMME chromosomal region gene 1-like)
- Apbb3 (amyloid beta precursor protein binding family B member 3)
- Barx1 (BarH-like homeobox 1)
- BC018242
- BC025446
- Bivm (basic, immunoglobulin-like variable motif containing)
- Boc (BOC cell adhesion associated, oncogene regulated)
- Brpf3 (bromodomain and PHD finger containing, 3)
- Btf3 (basic transcription factor 3)
- Cacnb3 (calcium channel, voltage-dependent, beta 3 subunit)
- Camk1d (calcium/calmodulin-dependent protein kinase ID)
- Cbln1 (cerebellin 1 precursor protein)
- Ccar2 (cell cycle activator and apoptosis regulator 2)
- Cdc37l1 (cell division cycle 37-like 1)
- Cdk8 (cyclin dependent kinase 8)
- Ceacam20 (CEA cell adhesion molecule 20)
- Cfap418 (cilia and flagella associated protein 418)
- Chd4 (chromodomain helicase DNA binding protein 4)
- Cox7a2l (cytochrome c oxidase subunit 7A2 like)
- Cpeb1 (cytoplasmic polyadenylation element binding protein 1)
- Crhr1 (corticotropin releasing hormone receptor 1)
- Ctdspl2 (CTD small phosphatase like 2)
- Ctla2a (cytotoxic T lymphocyte-associated protein 2 alpha)
- Ctsa (cathepsin A)
- Dipk2a (divergent protein kinase domain 2A)
- Dkk1 (dickkopf WNT signaling pathway inhibitor 1)
- Dlc1 (deleted in liver cancer 1)
- Dot1l (DOT1 like histone lysine methyltransferase)
- Dynlt1b (dynein light chain Tctex-type 1B)
- Eda (ectodysplasin-A)
- Faf1 (Fas-associated factor 1)
- Fam89b (family with sequence similarity 89, member B)
- Faxc (failed axon connections homolog)
- Fgd4 (FYVE, RhoGEF and PH domain containing 4)
- Fkbp15 (FK506 binding protein 15)
- Fndc5 (fibronectin type III domain containing 5)
- Gata3 (GATA binding protein 3)
- Gtf2h1 (general transcription factor II H, polypeptide 1)
- H1f10 (H1.10 linker histone)
- Hao1 (hydroxyacid oxidase 1, liver)
- Has2 (hyaluronan synthase 2)
- Hnrnpab (heterogeneous nuclear ribonucleoprotein A/B)
- Hsd17b12 (hydroxysteroid (17-beta) dehydrogenase 12)
- Ica1 (islet cell autoantigen 1)
- Ifit3 (interferon-induced protein with tetratricopeptide repeats 3)
- Il36a (interleukin 36A)
- Ing4 (inhibitor of growth family, member 4)
- Irf2 (interferon regulatory factor 2)
- Jdp2 (Jun dimerization protein 2)
- Kcnb2 (potassium voltage gated channel, Shab-related subfamily, member 2)
- Khdrbs3 (KH domain containing, RNA binding, signal transduction associated 3)
- Khk (ketohexokinase)
- Klf3 (Kruppel-like transcription factor 3 (basic))
- Larp1b (La ribonucleoprotein 1B)
- Lgals3 (lectin, galactose binding, soluble 3)
- Lysmd1 (LysM, putative peptidoglycan-binding, domain containing 1)
- Mfap5 (microfibrillar associated protein 5)
- Mfsd11 (major facilitator superfamily domain containing 11)
- Mid1ip1 (Mid1 interacting protein 1 (gastrulation specific G12-like (zebrafish)))
- Nfkbid (nuclear factor of kappa light polypeptide gene enhancer in B cells inhibitor, delta)
- Nfyb (nuclear transcription factor-Y beta)
- Nptn (neuroplastin)
- Nr1h2 (nuclear receptor subfamily 1, group H, member 2)
- Pde1a (phosphodiesterase 1A, calmodulin-dependent)
- Pkd2 (polycystin 2, transient receptor potential cation channel)
- Ppp1r14b (protein phosphatase 1, regulatory inhibitor subunit 14B)
- Prkra (protein kinase, interferon inducible double stranded RNA dependent activator)
- Prr13 (proline rich 13)
- Ptbp2 (polypyrimidine tract binding protein 2)
- Rab5b (RAB5B, member RAS oncogene family)
- Ralgapa1 (Ral GTPase activating protein, alpha subunit 1)
- Rapgef5 (Rap guanine nucleotide exchange factor (GEF) 5)
- Rasgef1c (RasGEF domain family, member 1C)
- Rb1cc1 (RB1-inducible coiled-coil 1)
- Rgn (regucalcin)
- Rhob (ras homolog family member B)
- Rybp (RING1 and YY1 binding protein)
- Ryk (receptor-like tyrosine kinase)
- Sec24b (SEC24 homolog B, COPII coat complex component)
- Slc16a2 (solute carrier family 16 (monocarboxylic acid transporters), member 2)
- Slc38a4 (solute carrier family 38, member 4)
- Slc39a14 (solute carrier family 39 (zinc transporter), member 14)
- Slc8a1 (solute carrier family 8 (sodium/calcium exchanger), member 1)
- Snrk (SNF related kinase)
- Spag4 (sperm associated antigen 4)
- Spin1 (spindlin 1)
- Srpk2 (serine/arginine-rich protein specific kinase 2)
- Ssbp2 (single-stranded DNA binding protein 2)
- Tbp (TATA box binding protein)
- Tcfl5 (transcription factor-like 5 (basic helix-loop-helix))
- Tead1 (TEA domain family member 1)
- Tex261 (testis expressed gene 261)
- Tfip11 (tuftelin interacting protein 11)
- Tmem115 (transmembrane protein 115)
- Uba6 (ubiquitin-like modifier activating enzyme 6)
- Ubap1 (ubiquitin-associated protein 1)
- Usp4 (ubiquitin specific peptidase 4)
- Usp9x (ubiquitin specific peptidase 9, X chromosome)
- Wdr59 (WD repeat domain 59)
- Wif1 (Wnt inhibitory factor 1)
- Wtap (WT1 associating protein)
- Zc3h12a (zinc finger CCCH type containing 12A)
- Zfp467 (zinc finger protein 467)
